# Immune cell, Adipose tissue

Organism: Mus musculus
Source: CellMarker 2.0
Tissue: Adipose tissue
Condition: normal

Marker genes (6):
- Ifng (interferon gamma): experiment (PMID 29925944)
- Il2 (interleukin 2): experiment (PMID 29925944)
- Il1b (interleukin 1 beta): experiment (PMID 29925944)
- Il10 (interleukin 10): experiment (PMID 29925944)
- Il6 (interleukin 6): experiment (PMID 29925944)
- Tnf (tumor necrosis factor): experiment (PMID 29925944)

Cell Ontology: CL:0000738
Papers: A stromal cell population that inhibits adipogenesis in mammalian fat depots. Nature 2018 (PMID 29925944)
